Anemia due to Adenosine triphosphatase deficiency
Homo sapiens, Enrichr library Rare Diseases GeneRIF Gene Lists

Set type: genes associated with a disease
Resource: https://www.ncbi.nlm.nih.gov/gene/about-generif

Genes (19):
- AMPD3 (adenosine monophosphate deaminase 3)
- ATP11C (ATPase phospholipid transporting 11C (ATP11C blood group))
- ATP4A (ATPase H+/K+ transporting subunit alpha)
- ATRX (ATRX chromatin remodeler)
- BRIP1 (BRCA1 interacting DNA helicase 1)
- DDX11 (DEAD/H-box helicase 11)
- DNA2 (DNA replication helicase/nuclease 2)
- EXO1 (exonuclease 1)
- FAAP24 (FA core complex associated protein 24)
- FANCD2 (FA complementation group D2)
- FANCM (FA complementation group M)
- G6PD (glucose-6-phosphate dehydrogenase)
- HBG1 (hemoglobin subunit gamma 1)
- HBG2 (hemoglobin subunit gamma 2)
- MCM4 (minichromosome maintenance complex component 4)
- MLH1 (mutL homolog 1)
- MYH9 (myosin heavy chain 9)
- PRKDC (protein kinase, DNA-activated, catalytic subunit)
- RMI2 (RecQ mediated genome instability 2)
